Curated Gene Ontology annotations of one organism
Evidence codes: ISS sequence or structural similarity

mitochondrial inner membrane (cellular component, GO:0005743)
- MT-CYB (Cytochrome b): located in, ISS

Organism: Setophaga americana
